GO term: L-isoleucine:2-oxoglutarate transaminase activity
Species: Pseudomonas aeruginosa PAO1
Database: Gene Ontology annotations
Description: Catalysis of the reaction: L-isoleucine + 2-oxoglutarate = (S)-3-methyl-2-oxopentanoate + L-glutamate.
Identifier: GO:0052656
Synonyms: L-isoleucine aminotransferase activity; L-isoleucine-2-oxoglutarate transaminase activity
Parent terms: is a branched-chain-amino-acid:2-oxoglutarate transaminase activity
Aspect: molecular function
Evidence codes: IEA electronic annotation

Genes annotated directly (1):
- ilvE (branched-chain amino acid aminotransferase): enables, IEA
